Transcription factor: ZNF846 (zinc finger protein 846)
Species: Homo sapiens
Database: ChEA3 tissue library, circulatory
Content: genes co-expressed with the factor in samples of this tissue

Co-expressed genes (300):
SLN, PPFIA2, ZNF781, UBASH3A, MTND5P2, ZNF404, RP11-802O23.4, SEMA5B, MTND6P32, OR51E1, ENPP7P4, GEM, MTND6P9, MTND6P18, LILRA4, RHOQP3, RPL21P32, MFSD6L, RNASE2, ECRG4, RP11-346E8.1, HEATR9, MTND6P15, CTD-2218K11.3, TMIGD2,
ZNF630, TRBV6-2, RP11-5P18.1, KLRF1, TEX12, ZNF226, CAMP, TRGV1, RP11-3J10.7, ADAM30, SIGLEC12, BHLHE22, FCAMR, SNRPGP20, PTTG2, MTCO1P4, TBXT, GABRR1, TRAV23DV6, RP3-468K18.7, PTPRO, MTCO2P4, CMA1, TRGJ1, TRGJ2,
TMEM95, KRT18P46, TSLP, PAGE5, MRPS10P1, RPEP5, RP11-252I14.1, GRP, AC131056.6, RP11-278L15.3, KRTAP4-2, DAO, RP11-64C12.7, OR7A1P, TRBV3-2, WDR95P, RP11-471L13.3, RP11-12K11.1, SPACA5, RP11-163O19.10, RP11-1217F2.17, EGFL6, AC104306.4, AC008834.2, RP11-505O17.1,
TRBV9, SIT1, RP11-96F8.1, CLIC4P1, CH17-219N22.1, RP11-297K7.1, RP11-200A13.1, IL4, GFRA4, RP3-468K18.5, TRAJ47, PRSS2, ZNF90P2, MRPS21P2, CYCSP48, MMP7, RP11-568J23.7, CD1D, AC079199.2, RP11-866E20.1, SPINK1, DDX59, SLC28A3, KIF27, SPTLC1P2,
RP11-404F10.6, RP11-452D12.1, SNRPGP14, KARS1P2, CTD-2060F24.1, TSC22D1, CRYGA, TRAJ49, PIGP, TMEM255A, HAAO, RP11-665E10.1, CREG1, LRRC63, FABP5P12, CSF2, MUSTN1, CCL7, TRMT13, IL19, ZNF852, SLC22A1, APOC4-APOC2, RARRES2P5, RP1-169I5.4,
RP11-481K16.2, RPS27P5, SRIP1, CYCSP17, CCL17, IMMP2L, ALG1L2, CATSPERT, SOD2, VN2R17P, JAKMIP1, MTCO2P19, SLC38A6, ZNF577, RP11-237P21.1, MEIKIN, LAD1, CYP7A1, CD40LG, RP11-1084A12.1, RARRES2P3, RP11-705C15.2, GPNMB, RP11-65B23.3, VNN1,
RP11-417D4.1, MT1P3, CDC50B, NSUN6, RP11-49G2.4, DNAI2, HLA-DQB2, ANKRD49, GGTA1P, SNRPCP14, CES1P2, ECM2, CASKP1, HSPD1P6, CCDC102B, SERPINE3, RP11-16E23.4, ASAH1, NTAN1P2, PLA2G7, ZNF615, KIF4CP, TRIM36, AC072061.2, AC018693.5,
PTPN20CP, RP11-134E15.2, HLA-DPB2, RANBP3L, LAMTOR3, SSPN, SSX4, SSX4B, IL7, FYRD1, HS3ST2, RP11-240G22.1, LYST, BP-21264C1.1, GORAB, RP5-892F13.2, PPP1R2P5, AC003006.7, DNASE2B, UMODL1, HSPA1L, CCL26, CLK4, ZMYM5, PTH,
MRPS36P3, CREBRF, RP11-578C11.2, BTBD8, ZNF415, ADAMDEC1, RCSD1, AL356053.1, LNP1, RP11-39E3.4, RP11-419L20.2, CTA-292E10.7, ZNF528, KAT6B, BHLHE41, KMT5B, RP11-89K11.1, VCAM1, RP11-383F6.1, GNLY, ATXN1, ZNF548, BEND6, NPM1P43, ASS1P1,
HES5, SPEF2, RP11-10L12.1, CCL18, KMO, DORIP1, RP11-807C20.2, TMIGD3, RNF13, RP11-268I9.1, RPS15AP38, FAM151B, RP11-822E23.5, CAPN3, ZNF550, NDUFB4P4, CDH16, CENPC, RP11-3B12.4, NDUFAF6, H4C12, SLC4A10, MTCYBP4, FBXO32, CCDC66,
NF1P10, OMD, PPP1R2P1, ISCU, NINJ2, RP11-416L21.2, PRKG1, TFDP2, RP13-461N9.2, RAD51B, CCN3, RPL21P38, ALG13, BPI, ZNF44, MAP3K8, RABGAP1L, FCGR2B, DPYS, CCL3L1, CTD-2014N11.1, MTATP6P29, RP11-817O13.1, AKR1D1, HACD4,
BTF3P6, PRSS35, UGT2B29P, THEMIS, RP11-569D9.5, CTB-55P19.1, MTND2P21, KIAA1586, TRMT5, LA16C-17H1.3, RP11-471J7.1, RP11-758G22.1, LONRF1, RP11-560A7.1, PDE8B, ZNF559-ZNF177, NCAPGP1, CCDC82, BAALC, RLN1, CLDN20, NR3C1, RP11-626A5.2, ANKRD10, PBX3
